Organism: Homo sapiens
Source: Harmonizome dataset DisGeNET Gene-Disease Associations
Set type: disease
Association: gene-disease associations curated from genetic association studies
Measurement: genetic association by data aggregation from genome-wide association and other genetic association studies

Genes (31):
- ARID1A (AT-rich interaction domain 1A)
- CASP8 (caspase 8)
- PIK3CD (phosphatidylinositol-4,5-bisphosphate 3-kinase catalytic subunit delta)
- APC (APC regulator of Wnt signaling pathway)
- DCC (DCC netrin 1 receptor)
- TP53 (tumor protein p53)
- SMUG1 (single-strand-selective monofunctional uracil-DNA glycosylase 1)
- CDKN2A (cyclin dependent kinase inhibitor 2A)
- STAT3 (signal transducer and activator of transcription 3)
- PPP1R2C (PPP1R2 family member C)
- ARTN (artemin)
- IGF1R (insulin like growth factor 1 receptor)
- IGF2 (insulin like growth factor 2)
- INSRR (insulin receptor related receptor)
- HRAS (HRas proto-oncogene, GTPase)
- AKT1 (AKT serine/threonine kinase 1)
- BRAF (B-Raf proto-oncogene, serine/threonine kinase)
- MDM2 (MDM2 proto-oncogene)
- MACROH2A2 (macroH2A.2 histone)
- MCM2 (minichromosome maintenance complex component 2)
- PLK3 (polo like kinase 3)
- AGRP (agouti related neuropeptide)
- IDO1 (indoleamine 2,3-dioxygenase 1)
- PTEN (phosphatase and tensin homolog)
- TOP2A (DNA topoisomerase II alpha)
- SMAD4 (SMAD family member 4)
- PIK3CB (phosphatidylinositol-4,5-bisphosphate 3-kinase catalytic subunit beta)
- PIK3CG (phosphatidylinositol-4,5-bisphosphate 3-kinase catalytic subunit gamma)
- IL18 (interleukin 18)
- CD274 (CD274 molecule)
- PIK3CA (phosphatidylinositol-4,5-bisphosphate 3-kinase catalytic subunit alpha)

Gene list: Carcinoma Of Anal Margin
Link: https://www.disgenet.org/browser/0/1/0/C0349534
